Set: Ookinete
Species: Homo sapiens
Database: Enrichr library Jensen TISSUES
Set type: genes or proteins expressed in a tissue or cell type
Resource: http://tissues.jensenlab.org/

Genes (15):
- CDYL2 (chromodomain Y like 2)
- FMNL1 (formin like 1)
- GAK (cyclin G associated kinase)
- LITAF (lipopolysaccharide induced TNF factor)
- PCSK6 (proprotein convertase subtilisin/kexin type 6)
- PGM2 (phosphoglucomutase 2)
- SASS6 (SAS-6 centriolar assembly protein)
- SEPTIN8 (septin 8)
- SUPT16H (SPT16 homolog, facilitates chromatin remodeling subunit)
- TMEM131 (transmembrane protein 131)
- VWA1 (von Willebrand factor A domain containing 1)
- VWF (von Willebrand factor)
- ZDHHC2 (zDHHC palmitoyltransferase 2)
- ZDHHC3 (zDHHC palmitoyltransferase 3)
- ZDHHC9 (zDHHC palmitoyltransferase 9)
